PMC8481886-Table 1.xlsx-A subsets-iMSC Bone Marrow MSC MSC
Homo sapiens, Enrichr library Rummagene transcription factors

Study: PMC8481886
Set type: gene sets mined from supplementary tables of open-access papers
Resource: https://rummagene.com/

Genes (26):
RNF212, SUV39H2, SERPINA5, CGB5, PI15, CGB7, CDC50B, TMTC1, TBC1D1, PLCB4, SYTL3, CLYBL, CGB2, CGB1, HAVCR2, C1QA, LRRC15, EIF4E1B, LHB, CCIN, CGB8, KANK4, CGB3, CFAP184, ADGRG4,
MAP6
